Organism: Saccharomyces cerevisiae S288C
Source: Gene Ontology annotations
Aspect: biological process
Evidence codes: IBA biological aspect of ancestor; IGI genetic interaction; IMP mutant phenotype

Genes annotated directly (12):
- ARL3 (Arf family GTPase ARL3): involved in, IMP PMID:16926193; IBA
- COF1 (cofilin): involved in, IMP PMID:22553351
- SEC14 (phosphatidylinositol/phosphatidylcholine transfer protein SEC14): involved in, IMP PMID:10848624; IMP PMID:19129178; IMP PMID:6754086
- IMH1 (Imh1p): involved in, IMP PMID:16926193
- PDR17 (phosphatidylinositol transporter): involved in, IGI with SEC14 PMID:10848624
- SEC18 (AAA family ATPase SEC18): involved in, IMP PMID:2071670; IBA
- VPS74 (Vps74p): involved in, IBA
- SYS1 (Sys1p): involved in, IMP PMID:16926193; IBA
- CSR1 (Csr1p): involved in, IGI with SEC14 PMID:10848624
- SFH5 (Sfh5p): involved in, IGI with SEC14 PMID:10848624; IBA
- GCS1 (GTPase-activating protein GCS1): involved in, IMP PMID:16926193
- ARL1 (Arf family GTPase ARL1): involved in, IMP PMID:16926193

GO term: Golgi to plasma membrane protein transport
The directed movement of proteins from the Golgi to the plasma membrane in transport vesicles that move from the trans-Golgi network to the plasma membrane. Golgi to plasma membrane transport precedes exocytosis.
Identifier: GO:0043001
Parent terms: is a Golgi to plasma membrane transport; is a protein transport; is a establishment of protein localization to plasma membrane; is a protein localization to plasma membrane
